microRNA set: Adora2a
Species: Mus musculus
Database: miEAA, miRTarBase mature

microRNAs (2):
mmu-miR-1192, mmu-miR-495-3p
